Conventional Dendritic Cell 1 CL0002394
Homo sapiens, Enrichr library Azimuth Cell Types 2021

Set type: marker genes of a cell type
Resource: https://azimuth.hubmapconsortium.org/

Genes (13):
- DNASE1L3 (deoxyribonuclease 1L3)
- XCR1 (X-C motif chemokine receptor 1)
- ENPP1 (ectonucleotide pyrophosphatase/phosphodiesterase 1)
- FLT3 (fms related receptor tyrosine kinase 3)
- C1orf54 (chromosome 1 open reading frame 54)
- NDRG2 (NDRG family member 2)
- BATF3 (basic leucine zipper ATF-like transcription factor 3)
- CADM1 (cell adhesion molecule 1)
- IDO1 (indoleamine 2,3-dioxygenase 1)
- WDFY4 (WDFY family member 4)
- CLEC9A (C-type lectin domain containing 9A)
- TSPAN33 (tetraspanin 33)
- CLNK (cytokine dependent hematopoietic cell linker)
